Organism: Mus musculus
Source: Alliance of Genome Resources disease annotations
Evidence codes: IEA electronic annotation

Associated genes (4):
- Cfl1 (cofilin 1, non-muscle): implicated via orthology, IEA based on tsr (Dme)
- Cfl2 (cofilin 2, muscle): implicated via orthology, IEA based on CFL2 (Hsa), tsr (Dme)
- Ctns (cystinosis, nephropathic): implicated via orthology, IEA based on ERS1 (Sce)
- Dstn (destrin): implicated via orthology, IEA based on tsr (Dme)

Disease: nemaline myopathy 7
A nemaline myopathy characterized by very early onset of hypotonia and delayed motor development that has material basis in homozygous mutation in the CFL2 gene on chromosome 14q13.
Identifier: DOID:0110934
Synonyms: NEM7; nemaline myopathy 7, autosomal recessive
Parent terms: is a autosomal recessive disease; is a nemaline myopathy
